Organism: Mus musculus
Source: miEAA, miRWalk GO mature

microRNAs (17):
- mmu-miR-425-5p
- mmu-miR-541-5p
- mmu-miR-26a-5p
- mmu-miR-34b-5p
- mmu-miR-297a-5p
- mmu-miR-15a-5p
- mmu-miR-149-5p
- mmu-miR-503-5p
- mmu-miR-17-5p
- mmu-miR-9-5p
- mmu-miR-181a-5p
- mmu-mir-29a
- mmu-miR-340-5p
- mmu-miR-7b-5p
- mmu-miR-362-5p
- mmu-miR-223-3p
- mmu-miR-324-3p

microRNA set: GO0051117 atpase binding
